Organism: Homo sapiens
Source: Enrichr library Elsevier Pathway Collection
Set type: genes taking part in a curated pathway
Resource: http://www.transgene.ru/disease-pathways/

Genes (19):
- POLR1E (RNA polymerase I subunit E)
- DR1 (down-regulator of transcription 1)
- BDP1 (BDP1 general transcription factor IIIB subunit)
- BRF1 (BRF1 general transcription factor IIIB subunit)
- TAF1A (TATA-box binding protein associated factor, RNA polymerase I subunit A)
- POLR1G (RNA polymerase I subunit G)
- RPL5 (ribosomal protein L5)
- FBL (fibrillarin rRNA 2'-O-methyltransferase)
- MAF1 (MAF1 negative regulator of RNA polymerase III)
- TAF1B (TATA-box binding protein associated factor, RNA polymerase I subunit B)
- TOP1 (DNA topoisomerase I)
- TBP (TATA-box binding protein)
- GTF3A (general transcription factor IIIA)
- TTF1 (transcription termination factor 1)
- BRF2 (BRF2 general transcription factor IIIB subunit)
- CDK1 (cyclin dependent kinase 1)
- UBTF (upstream binding transcription factor)
- RB1 (RB transcriptional corepressor 1)
- TAF1C (TATA-box binding protein associated factor, RNA polymerase I subunit C)

Set: rRNA Transcription and Processing
